Organism: Gallus gallus
Source: Gene Ontology annotations
Aspect: biological process
Evidence codes: IBA biological aspect of ancestor; IEA electronic annotation

Genes annotated directly (2):
- OLAH (oleoyl-ACP hydrolase): involved in, IBA
- AGPS (alkylglycerone phosphate synthase): involved in, IEA; IBA

Genes annotated directly: involved in, IEA (24):
ACLY ACSL1 ACSS2 CH25H ELOVL2 ELOVL3 ELOVL4 ELOVL6 ELOVL7 FAR1 FAR2 FAXDC2 FDFT1 GPAT4 HSD17B12 HSD17B3 LMBR1 MLXIPL MSMO1 PRKAA2 SC5D SELENOI SELENOI2 SREBF1

Further genes annotated to more specific terms (299):
HMGCR, PIGX, TLCD3B, DGKE, ST6GALNAC6, TTC7A, PIGV, ABCD2, SPTSSBL, PI4K2A, PITPNM2, SDR42E2B, PIP5K1A, GBA2, CERS4L, CERT1, PLA2G10, HMGCL, PCYT2, CERS1, PIK3CG, HACD1, TATDN3, HSD17B7, PTGS1,
IP6K3, ALOX5, PCYT1A, KDSR, DHRS3, CERS3, ACSM3, ABHD3, MIF, AGPAT1, FASN, LPCAT1, DGKH, LOC100859906, CERS2, PIGU, PDSS2, SCCPDH, A0A8V0X6Q3, PDSS1, SMPD4, LPGAT1, MCAT, GNPAT, CDS1,
DHRSX, LPIN2, IMPA2, PMVK, LIPH, MVK, ETNK2, NSDHL, GPAT3, TAMM41, LIPG, ACSL5, ACACA, INSIG2, ACSM5, MLYCD, ACER1, INPP4A, MVD, LOC121106941, SLC30A5, ST3GAL2, CERS4, DHRS11, PI4K2B,
FA2H, ACAT1, AGMO, B3GNT5, PIGY, ST3GAL4, FDPS, ITPKA, PTGES3, ACOT7, ACSL4, IP6K1, LIPC, B4GALT6, FDXR, PGAP3, DGKZ, LOC420486, LOC112533497, IMPA1, LIAS, EHHADH, GAL3ST4, PIK3R4, SQLE,
SRD5A3, FIG4, PTGS2, HSD3B1, ST3GAL6, DOLK, ASAH1, GCDH, PIK3CA, DGKD, PGAP2, LOC121106449, CWH43, SGMS2, PI4KB, PEDS1, LOC424491, ATM, ABHD1, ACER2, ABHD2, PIP4K2A, CHPT1, STAR, PIGW,
NDUFAB1, IDI1, ALDH1A3, A0A8V1A6N8, CDS2, TBXAS1, CYP27C1, HMGCS2, TMEM68, MED1, PIK3C2B, RPE65, ST6GALNAC4, ISPD, PEX7, PLD6, PIGG, DHCR24, ST8SIA6, LIPI, PIGB, SMPD2, HSD3B7L, GGT5, PIGF,
HACD4, OXSM, CYP11A1, ACER3, ACOT8, LOC121106957, GSTM2, ACSF3, PIGM, PIGZ, LOC112532644, PNPLA1, CACNA1H, SMPD1, HSD17B1, DGKG, PIGA, SRD5A2, AGK, GPAT2, LBR, ACSL6, PLCE1, EFR3B, ST3GAL3,
PISD, DPM2, AGPAT2, INPP4B, LOC107050229, PIGP, LOC771362, PIK3C2G, HDHD5L, PTDSS1, HMGCS1, ACSBG1, ITPKC, PIK3C3, UVRAG, B4GALT5, SPTLC3, PIGO, DEGS2, ABHD8, PNLIPRP1, SDR42E2, ABHD4, CD74, PLA2G4A,
TM9SF2, GGPS1, B4GALT4, SMG1, LCAT, CYP17A1, ELOVL5, CEPT1, ARV1, PGAP4, PIP5K1B, IP6K2, DGKK, PIK3C2A, UGT8L, GPAM, ALDH1A2, ALDH1A1, SCP2, DGKQ, ACACB, CERS6, DGKI, PEMT, LPCAT3,
CRLS1, PRR29, LCLAT1, APOA1, PIGQ, COQ2, SAMD8, MTMR4, SCD5, DEGS1, ATG14, SGMS1, PIGL, LPIN1, CYP51A1, DHDDS, CYP21A1, CHKA, PTGES2, PTPMT1, DGAT2, LPL, DGKB, PIGN, DGKA,
PNLIPRP3, DPM1, ETNK1, CYP2R1, HACD2, ACSM4, PTDSS2, CYP27A1, PI4KA, NUS1, HACD3, SPHK1, VAC14, ST3GAL9, DHCR7, SCD, PIGC, PLD1, PIK3CD, FAM126A, PIP4K2C, MOGAT1, INSIG1, GAL3ST2, PNPLA1L,
UGCG, ST6GALNAC5, PCYT1B, BECN1, CERS5, OSBP, HDHD5, RDH8L2, PIK3CB, HSDL1, SPTSSA, SDR42E1, PIGH, MTMR3, CYP19A1, MPPE1, CYP24A1, SPTLC1, GAL3ST1, DAGLB, HSD17B2, PGS1, ISYNA1, DECR2

GO term: lipid biosynthetic process
The chemical reactions and pathways resulting in the formation of lipids, compounds soluble in an organic solvent but not, or sparingly, in an aqueous solvent.
Identifier: GO:0008610
Synonyms: lipid anabolism; lipid biosynthesis; lipid formation; lipid synthesis; lipogenesis
Parent terms: is a lipid metabolic process; is a biosynthetic process
Child terms with annotated genes: fatty acid biosynthetic process (61); steroid biosynthetic process (44); isoprenoid biosynthetic process (23); ether lipid biosynthetic process (6); phospholipid biosynthetic process (140); glycolipid biosynthetic process (51); sphingolipid biosynthetic process (52); glycerolipid biosynthetic process (124); neutral lipid biosynthetic process (15); fatty acid derivative biosynthetic process (13)
